# CEBPZ

Organism: Homo sapiens
Source: Enrichr library BioPlex 2017
Set type: proteins that physically interact with the named protein or belong to its complex
Resource: http://bioplex.hms.harvard.edu/

Genes (28):
FGF8, FMR1NB, YY1AP1, SRP68, RPL18A, RBM34, RPL14, MAK16, RPL37A, FGF3, MACROH2A2, MAGEB10, ZNF2, H1-4, WDR46, ZNF512, RRP8, CCDC59, VAPB, RSBN1, MECP2, RPS14, RPL18, ZNF692, GPATCH4,
PDGFB, ZBTB48, THAP7
